positive regulation of receptor catabolic process
Macaca mulatta, Gene Ontology annotations

Any process that activates or increases the frequency, rate or extent of receptor catabolic process.

Identifier: GO:2000646
Synonyms: positive regulation of receptor breakdown; positive regulation of receptor catabolism; positive regulation of receptor degradation
Parent terms: is a positive regulation of catabolic process; is a positive regulation of macromolecule metabolic process; is a regulation of receptor catabolic process
Regulates: positively regulates receptor catabolic process
Child terms with annotated genes: positive regulation of low-density lipoprotein particle receptor catabolic process (2)
Aspect: biological process
Evidence codes: IEA electronic annotation

Genes annotated directly: involved in, IEA (4):
- DTX3L (deltex E3 ubiquitin ligase 3L)
- ITCH (itchy E3 ubiquitin protein ligase)
- LAPTM5 (lysosomal protein transmembrane 5)
- PTPN1 (protein tyrosine phosphatase non-receptor type 1)

Further genes annotated to more specific terms (2):
APOE PCSK9
